# Normokalemic Periodic Paralysis, Potassium-Sensitive

Organism: Rattus norvegicus
Source: Rat Genome Database disease ontology annotations
Evidence codes: ISO sequence orthology

Genes annotated directly (1):
- Scn4a (sodium voltage-gated channel alpha subunit 4): ISO from ClinVar PMID:15596759

Identifier: DOID:9007141
Parent terms: is a familial periodic paralysis
